# PMC9674345-elife-82006-supp2.xlsx-RBM47 OL With SW480-Supplementary File 2 List Of Alternative Splicing Targets Both In RBM47 Knocking Down H358 Line And SW480 EpCAMhi Lo Filtered By ΔPSI 0 1

Organism: Homo sapiens
Source: Enrichr library Rummagene signatures
Set type: gene sets mined from supplementary tables of open-access papers
Resource: https://rummagene.com/

Labelled down (101):
- DDX12P (DEAD/H-box helicase 12, pseudogene)
- RPS24 (ribosomal protein S24)
- CREM (cAMP responsive element modulator)
- CD46 (CD46 molecule)
- PSME3IP1 (proteasome activator subunit 3 interacting protein 1)
- GAK (cyclin G associated kinase)
- AKAP9 (A-kinase anchoring protein 9)
- CLEC2D (C-type lectin domain family 2 member D)
- CHFR (checkpoint with forkhead and ring finger domains)
- RABGGTB (Rab geranylgeranyltransferase subunit beta)
- POC1B-GALNT4 (POC1B-GALNT4 readthrough)
- EP400 (E1A binding protein p400)
- SLC37A4 (solute carrier family 37 member 4)
- PAM16 (presequence translocase associated motor 16)
- GALE (UDP-galactose-4-epimerase)
- FYRD1 (FYRN and FYRC domains INO80 complex interactor 1)
- RNF167 (ring finger protein 167)
- DESI1 (desumoylating isopeptidase 1)
- CTNND1 (catenin delta 1)
- TBC1D25 (TBC1 domain family member 25)
- TRAPPC2L (trafficking protein particle complex subunit 2L)
- MACF1 (microtubule actin crosslinking factor 1)
- CABYR (calcium binding tyrosine phosphorylation regulated)
- CREB3L4 (cAMP responsive element binding protein 3 like 4)
- PITRM1 (pitrilysin metallopeptidase 1)
- FYN (FYN proto-oncogene, Src family tyrosine kinase)
- MYO18A (myosin XVIIIA)
- ITGA6 (integrin subunit alpha 6)
- VPS28 (VPS28 subunit of ESCRT-I)
- TBC1D5 (TBC1 domain family member 5)
- ARHGAP27 (Rho GTPase activating protein 27)
- SLK (STE20 like kinase)
- ATP11C (ATPase phospholipid transporting 11C (ATP11C blood group))
- USO1 (USO1 vesicle transport factor)
- SANBR (SANT and BTB domain regulator of CSR)
- EXOC7 (exocyst complex component 7)
- TOM1 (target of myb1 membrane trafficking protein)
- IDH3A (isocitrate dehydrogenase (NAD(+)) 3 catalytic subunit alpha)
- DPM1 (dolichyl-phosphate mannosyltransferase subunit 1, catalytic)
- CCDC14 (coiled-coil domain containing 14)
- LRRC14 (leucine rich repeat containing 14)
- NRF1 (nuclear respiratory factor 1)
- TCF7L2 (transcription factor 7 like 2)
- ATP6V0E2 (ATPase H+ transporting V0 subunit e2)
- CLSTN1 (calsyntenin 1)
- NFKB1 (nuclear factor kappa B subunit 1)
- GALT (galactose-1-phosphate uridylyltransferase)
- DDX11L8 (DEAD/H-box helicase 11 like 8 (pseudogene))
- MYL6 (myosin light chain 6)
- NT5C (5', 3'-nucleotidase, cytosolic)
- NAGK (N-acetylglucosamine kinase)
- DPP8 (dipeptidyl peptidase 8)
- SLMAP (sarcolemma associated protein)
- CARS2 (cysteinyl-tRNA synthetase 2, mitochondrial)
- FZD3 (frizzled class receptor 3)
- CCNL1 (cyclin L1)
- FLNB (filamin B)
- DFFB (DNA fragmentation factor subunit beta)
- BMP1 (bone morphogenetic protein 1)
- POMT1 (protein O-mannosyltransferase 1)
- BAZ2B (bromodomain adjacent to zinc finger domain 2B)
- LSR (lipolysis stimulated lipoprotein receptor)
- FAM219B (family with sequence similarity 219 member B)
- ELMOD3 (ELMO domain containing 3)
- ACAD9 (acyl-CoA dehydrogenase family member 9)
- INTS6L (integrator complex subunit 6 like)
- ZFYVE27 (zinc finger FYVE-type containing 27)
- GSN (gelsolin)
- PXN (paxillin)
- SAT1 (spermidine/spermine N1-acetyltransferase 1)
- SRSF10 (serine and arginine rich splicing factor 10)
- RBAK (RB associated KRAB zinc finger)
- TYMP (thymidine phosphorylase)
- CORO7 (coronin 7)
- SEC24D (SEC24 homolog D, COPII component)
- ZFAND2B (zinc finger AN1-type containing 2B)
- MOSPD1 (motile sperm domain containing 1)
- MATCAP1 (microtubule associated tyrosine carboxypeptidase 1)
- TRMT1 (tRNA methyltransferase 1)
- ERC1 (ELKS/RAB6-interacting/CAST family member 1)
- SCARB1 (scavenger receptor class B member 1)
- CD44 (CD44 molecule (IN blood group))
- DDX11 (DEAD/H-box helicase 11)
- PREPL (prolyl endopeptidase like)
- AP1G1 (adaptor related protein complex 1 subunit gamma 1)
- PDLIM7 (PDZ and LIM domain 7)
- SLC2A8 (solute carrier family 2 member 8)
- EIF2B5 (eukaryotic translation initiation factor 2B subunit epsilon)
- TRMT2B (tRNA methyltransferase 2B)
- POC1B (POC1 centriolar protein B)
- PCGF3 (polycomb group ring finger 3)
- CD47 (CD47 molecule)
- THOC1 (THO complex subunit 1)
- ECHDC2 (enoyl-CoA hydratase domain containing 2)
- TUBA1A (tubulin alpha 1a)
- MOK (MOK protein kinase)
- EDRF1 (erythroid differentiation regulatory factor 1)
- USP19 (ubiquitin specific peptidase 19)
- ORMDL1 (ORMDL sphingolipid biosynthesis regulator 1)
- GALNT4 (polypeptide N-acetylgalactosaminyltransferase 4)
- DPP7 (dipeptidyl peptidase 7)

Study: PMC9674345
